# Adrenoleukodystrophy

Organism: Homo sapiens
Source: DisGeNET, curated associations
Class: Disease or Syndrome

Associated genes (7):
- ABCD1 (ATP binding cassette subfamily D member 1): score 1.00; CLINGEN, CTD, GENOMICS_ENGLAND, UNIPROT; 33 papers
- IFNG (interferon gamma): score 0.32; CTD; 1 papers
- SOD2 (superoxide dismutase 2): score 0.32; CTD; 1 papers
- HMOX1 (heme oxygenase 1): score 0.30; CTD; 1 papers
- PEX1 (peroxisomal biogenesis factor 1): score 0.30; GENOMICS_ENGLAND; 1 papers
- PEX13 (peroxisomal biogenesis factor 13): score 0.30; CTD; 1 papers
- PEX26 (peroxisomal biogenesis factor 26): score 0.30; CTD; 1 papers

UMLS: C0162309
